Organism: Homo sapiens
Source: miEAA, miRWalk GO mature

microRNAs (62):
- hsa-miR-615-3p
- hsa-miR-148a-5p
- hsa-miR-1229-3p
- hsa-miR-93-5p
- hsa-miR-346
- hsa-miR-183-5p
- hsa-miR-100-5p
- hsa-miR-148a-3p
- hsa-miR-101-3p
- hsa-miR-15a-5p
- hsa-miR-433-3p
- hsa-miR-9-5p
- hsa-miR-181a-5p
- hsa-miR-335-5p
- hsa-miR-34a-5p
- hsa-miR-92a-3p
- hsa-miR-122-5p
- hsa-miR-27a-3p
- hsa-miR-455-3p
- hsa-miR-193b-3p
- hsa-miR-128-3p
- hsa-miR-877-5p
- hsa-miR-192-5p
- hsa-miR-339-5p
- hsa-miR-504-5p
- hsa-miR-93-3p
- hsa-miR-221-3p
- hsa-miR-16-5p
- hsa-miR-24-3p
- hsa-miR-338-3p
- hsa-miR-30e-5p
- hsa-miR-26b-5p
- hsa-miR-30d-5p
- hsa-miR-23b-3p
- hsa-miR-132-3p
- hsa-miR-551b-3p
- hsa-miR-124-3p
- hsa-miR-21-5p
- hsa-miR-149-5p
- hsa-miR-505-3p
- hsa-miR-212-3p
- hsa-miR-375-3p
- hsa-miR-137-3p
- hsa-let-7b-5p
- hsa-miR-196a-5p
- hsa-miR-484
- hsa-miR-19b-3p
- hsa-miR-222-3p
- hsa-miR-877-3p
- hsa-miR-18a-5p
- hsa-miR-103a-3p
- hsa-miR-130b-5p
- hsa-miR-27b-3p
- hsa-miR-296-3p
- hsa-let-7c-5p
- hsa-miR-7-5p
- hsa-miR-210-3p
- hsa-miR-34c-5p
- hsa-miR-331-3p
- hsa-miR-328-3p
- hsa-miR-215-5p
- hsa-miR-130b-3p

microRNA set: GO0005875 microtubule associated complex
